Organism: Canis lupus familiaris
Source: Gene Ontology annotations
Aspect: molecular function
Evidence codes: IBA biological aspect of ancestor; IEA electronic annotation

Genes annotated directly (2):
- CSN2 (casein beta): enables, IBA; IEA
- PTTG1 (PTTG1 regulator of sister chromatid separation, securin): enables, IBA; IEA

Genes annotated directly: enables, IEA (16):
- A0A8I3NES3
- AHSG (alpha 2-HS glycoprotein)
- CST11 (cystatin 11)
- CST13 (cystatin 13)
- CST6 (cystatin E/M)
- CST8 (cystatin 8)
- CSTL1 (cystatin like 1)
- FETUB (fetuin B)
- HRG (histidine rich glycoprotein)
- LOC102156375 (probable cystatin-15)
- LOC485559 (cystatin 9 (testatin))
- LTF (lactotransferrin)
- SERPINB13 (serpin family B member 13)
- SNCA (synuclein alpha)
- SPOCK1 (SPARC (osteonectin), cwcv and kazal like domains proteoglycan 1)
- UBE2Z (ubiquitin conjugating enzyme E2 Z)

Genes annotated directly: enables, IEA; IBA (6):
A0A8I3N0A5, CST3, CST7, CSTA, CSTB, KNG1

Further genes annotated to more specific terms (2):
- CAPN2 (calpain 2)
- CAST (calpastatin)

GO term: cysteine-type endopeptidase inhibitor activity
Binds to and stops, prevents or reduces the activity of a cysteine-type endopeptidase.
Identifier: GO:0004869
Parent terms: is a endopeptidase inhibitor activity
Child terms with annotated genes: calcium-dependent cysteine-type endopeptidase inhibitor activity (2)
